microRNA set: Foxp3
Species: Mus musculus
Database: miEAA, TransmiR Transcription factors precursor

microRNAs (338):
mmu-let-7g, mmu-let-7i, mmu-mir-101a, mmu-mir-101b, mmu-mir-101c, mmu-mir-103-2, mmu-mir-106b, mmu-mir-1190, mmu-mir-1192, mmu-mir-12180, mmu-mir-12185, mmu-mir-12187, mmu-mir-12192, mmu-mir-12193, mmu-mir-12196, mmu-mir-12197, mmu-mir-12201, mmu-mir-12202, mmu-mir-1249, mmu-mir-1291, mmu-mir-1306, mmu-mir-132, mmu-mir-140, mmu-mir-142b, mmu-mir-146b,
mmu-mir-150, mmu-mir-151, mmu-mir-15a, mmu-mir-16-1, mmu-mir-1668, mmu-mir-17, mmu-mir-1839, mmu-mir-1843a, mmu-mir-1843b, mmu-mir-186, mmu-mir-1892, mmu-mir-1893, mmu-mir-1894, mmu-mir-1896, mmu-mir-1898, mmu-mir-18a, mmu-mir-1902, mmu-mir-1903, mmu-mir-1904, mmu-mir-1907, mmu-mir-1927, mmu-mir-1929, mmu-mir-1930, mmu-mir-1931, mmu-mir-1934,
mmu-mir-1936, mmu-mir-1938, mmu-mir-1943, mmu-mir-1945, mmu-mir-1946b, mmu-mir-1950, mmu-mir-1951, mmu-mir-1955, mmu-mir-1956, mmu-mir-1958, mmu-mir-1960, mmu-mir-1967, mmu-mir-1970b, mmu-mir-1970c, mmu-mir-1982, mmu-mir-19a, mmu-mir-19b-1, mmu-mir-1b, mmu-mir-207, mmu-mir-20a, mmu-mir-212, mmu-mir-23b, mmu-mir-24-1, mmu-mir-25, mmu-mir-26a-2,
mmu-mir-26b, mmu-mir-27b, mmu-mir-28a, mmu-mir-301a, mmu-mir-3058, mmu-mir-3061, mmu-mir-3062, mmu-mir-3064, mmu-mir-3066, mmu-mir-3068, mmu-mir-3069, mmu-mir-3075, mmu-mir-3076, mmu-mir-3077, mmu-mir-3083b, mmu-mir-3084-1, mmu-mir-3084-2, mmu-mir-3087, mmu-mir-3091, mmu-mir-3094, mmu-mir-30c-1, mmu-mir-30e, mmu-mir-3101, mmu-mir-3112, mmu-mir-326,
mmu-mir-33, mmu-mir-331, mmu-mir-339, mmu-mir-340, mmu-mir-342, mmu-mir-343, mmu-mir-345, mmu-mir-3473e, mmu-mir-3473f, mmu-mir-3473g, mmu-mir-3535, mmu-mir-3547, mmu-mir-3569, mmu-mir-3618, mmu-mir-3968, mmu-mir-3971, mmu-mir-423, mmu-mir-466q, mmu-mir-5100, mmu-mir-5103, mmu-mir-5104, mmu-mir-5104b, mmu-mir-5106, mmu-mir-5113, mmu-mir-5116,
mmu-mir-5121, mmu-mir-5122, mmu-mir-5123, mmu-mir-5125, mmu-mir-5131, mmu-mir-5132, mmu-mir-5133, mmu-mir-5134, mmu-mir-5136, mmu-mir-546, mmu-mir-5616, mmu-mir-5618, mmu-mir-5619, mmu-mir-5620, mmu-mir-5621, mmu-mir-5627, mmu-mir-568, mmu-mir-5710, mmu-mir-6236, mmu-mir-6345, mmu-mir-6361, mmu-mir-6371, mmu-mir-6374, mmu-mir-6387, mmu-mir-6403,
mmu-mir-6407, mmu-mir-6409, mmu-mir-6416, mmu-mir-6418, mmu-mir-6516, mmu-mir-6537, mmu-mir-6538, mmu-mir-6541, mmu-mir-6769b, mmu-mir-686, mmu-mir-687, mmu-mir-688, mmu-mir-6896, mmu-mir-6897, mmu-mir-6898, mmu-mir-6899, mmu-mir-6900, mmu-mir-6902, mmu-mir-6904, mmu-mir-6905, mmu-mir-6907, mmu-mir-6910, mmu-mir-6911, mmu-mir-6912, mmu-mir-6913,
mmu-mir-6916, mmu-mir-6920, mmu-mir-6921, mmu-mir-6922, mmu-mir-6927, mmu-mir-6928, mmu-mir-693, mmu-mir-6931, mmu-mir-6932, mmu-mir-6933, mmu-mir-6935, mmu-mir-6942, mmu-mir-6943, mmu-mir-695, mmu-mir-6951, mmu-mir-6952, mmu-mir-6954, mmu-mir-6955, mmu-mir-6957, mmu-mir-6958, mmu-mir-6959, mmu-mir-6961, mmu-mir-6962, mmu-mir-6964, mmu-mir-6965,
mmu-mir-6966, mmu-mir-6967-1, mmu-mir-6967-2, mmu-mir-697, mmu-mir-6970, mmu-mir-6971, mmu-mir-6973a, mmu-mir-6975, mmu-mir-6979, mmu-mir-6984, mmu-mir-6986, mmu-mir-6987, mmu-mir-6988, mmu-mir-6989, mmu-mir-6992, mmu-mir-6993, mmu-mir-6994, mmu-mir-6996, mmu-mir-6997, mmu-mir-6999, mmu-mir-700, mmu-mir-7001, mmu-mir-7002, mmu-mir-7003, mmu-mir-7007,
mmu-mir-7008, mmu-mir-7009, mmu-mir-701, mmu-mir-7012, mmu-mir-7015, mmu-mir-7016, mmu-mir-7017, mmu-mir-7019, mmu-mir-702, mmu-mir-7021, mmu-mir-7022, mmu-mir-7023, mmu-mir-7024, mmu-mir-7026, mmu-mir-7027, mmu-mir-7028, mmu-mir-7031, mmu-mir-7033, mmu-mir-7036a, mmu-mir-7036b, mmu-mir-7037, mmu-mir-7039, mmu-mir-704, mmu-mir-7041, mmu-mir-7042,
mmu-mir-7050, mmu-mir-7052, mmu-mir-7053, mmu-mir-7054, mmu-mir-7058, mmu-mir-7059, mmu-mir-7061, mmu-mir-7063, mmu-mir-7064, mmu-mir-7065, mmu-mir-7068, mmu-mir-7069, mmu-mir-707, mmu-mir-7070, mmu-mir-7075, mmu-mir-7077, mmu-mir-7078, mmu-mir-7079, mmu-mir-7080, mmu-mir-7081, mmu-mir-7083, mmu-mir-7087, mmu-mir-7088, mmu-mir-7089, mmu-mir-709,
mmu-mir-7090, mmu-mir-7115, mmu-mir-7117, mmu-mir-718, mmu-mir-719, mmu-mir-721, mmu-mir-7212, mmu-mir-7219, mmu-mir-7220, mmu-mir-7227, mmu-mir-7231, mmu-mir-7237, mmu-mir-744, mmu-mir-7578, mmu-mir-761, mmu-mir-7646, mmu-mir-7647, mmu-mir-7648, mmu-mir-7650, mmu-mir-7651, mmu-mir-7652, mmu-mir-7654, mmu-mir-7655, mmu-mir-7656, mmu-mir-7658,
mmu-mir-7659, mmu-mir-7661, mmu-mir-7663, mmu-mir-7665, mmu-mir-7668, mmu-mir-7669, mmu-mir-7670, mmu-mir-7671, mmu-mir-7672, mmu-mir-7674, mmu-mir-7675, mmu-mir-7677, mmu-mir-7681, mmu-mir-7687, mmu-mir-7a-1, mmu-mir-8092, mmu-mir-8093, mmu-mir-8094, mmu-mir-8096, mmu-mir-8097, mmu-mir-8098, mmu-mir-8099-1, mmu-mir-8101, mmu-mir-8104, mmu-mir-8106,
mmu-mir-8108, mmu-mir-8112, mmu-mir-8113, mmu-mir-8114, mmu-mir-8116, mmu-mir-8118, mmu-mir-8119, mmu-mir-8120, mmu-mir-872, mmu-mir-877, mmu-mir-92a-1, mmu-mir-92b, mmu-mir-93
